systemic juvenile rheumatoid arthritis
Mus musculus, Alliance of Genome Resources disease annotations

A rheumatoid arthritis that involves an autoimmune disease onset in children under 16 which attacks the healthy cells and tissue of located in joint.

Identifier: DOID:676
Synonyms: juvenile arthritis; JUVENILE ARTHRITIS DUE TO DEFECT IN LACC1; Juvenile-Onset Still's Disease; Juvenile Onset Still Disease; juvenile rheumatoid arthritis; Still's disease
Parent terms: is a rheumatoid arthritis
Evidence codes: IEA electronic annotation

Associated genes (23):
- Hfe (homeostatic iron regulator): implicated via orthology, IEA based on HFE (Hsa)
- H2-Eb2 (histocompatibility 2, class II antigen E beta2): implicated via orthology, IEA based on HLA-DRB1 (Hsa)
- Lacc1 (laccase domain containing 1): implicated via orthology, IEA based on LACC1 (Hsa)
- H2-Eb1 (histocompatibility 2, class II antigen E beta): implicated via orthology, IEA based on HLA-DRB1 (Hsa)
- Il1a (interleukin 1 alpha): implicated via orthology, IEA based on IL1A (Hsa)
- Ccr5 (C-C motif chemokine receptor 5): implicated via orthology, IEA based on CCR5 (Hsa)
- Crp (C-reactive protein, pentraxin-related): marker via orthology, IEA based on CRP (Hsa)
- Il2 (interleukin 2): marker via orthology, IEA based on IL2 (Hsa)
- Il6 (interleukin 6): marker via orthology, IEA based on IL6 (Hsa) | implicated via orthology, IEA based on IL6 (Hsa)
- Hspd1 (heat shock protein 1 (chaperonin)): marker via orthology, IEA based on HSPD1 (Hsa)
- Ptpn22 (protein tyrosine phosphatase, non-receptor type 22 (lymphoid)): implicated via orthology, IEA based on PTPN22 (Hsa)
- Slc26a2 (solute carrier family 26 (sulfate transporter), member 2): implicated via orthology, IEA based on SLC26A2 (Hsa)
- Gstt1 (glutathione S-transferase, theta 1): implicated via orthology, IEA based on GSTT1 (Hsa)
- H2-Ab1 (histocompatibility 2, class II antigen A, beta 1): implicated via orthology, IEA based on HLA-DQB1 (Hsa)
- Selp (selectin, platelet): marker via orthology, IEA based on SELP (Hsa)
- Mif (macrophage migration inhibitory factor (glycosylation-inhibiting factor)): implicated via orthology, IEA based on MIF (Hsa)
- Thbd (thrombomodulin): marker via orthology, IEA based on THBD (Hsa)
- Ciita (class II transactivator): implicated via orthology, IEA based on CIITA (Hsa)
- H2-Aa (histocompatibility 2, class II antigen A, alpha): marker via orthology, IEA based on HLA-DQA1 (Hsa)
- Slc11a1 (solute carrier family 11 (proton-coupled divalent metal ion transporters), member 1): implicated via orthology, IEA based on SLC11A1 (Hsa)
- Il6ra (interleukin 6 receptor, alpha): implicated via orthology, IEA based on IL6R (Hsa)
- Sh2d2a (SH2 domain containing 2A): implicated via orthology, IEA based on SH2D2A (Hsa)
- Mbl2 (mannose-binding lectin (protein C) 2): marker via orthology, IEA based on MBL2 (Hsa)
